Organism: Homo sapiens
Source: DGIdb

Targets (5):
- GUCY1A1 (guanylate cyclase 1 soluble subunit alpha 1): positive modulator; ChEMBL, TdgClinicalTrial
- GUCY1B2 (guanylate cyclase 1 soluble subunit beta 2 (pseudogene)): positive modulator; ChEMBL, TdgClinicalTrial
- GUCY1B1 (guanylate cyclase 1 soluble subunit beta 1): positive modulator; ChEMBL, TdgClinicalTrial
- GUCY2D (guanylate cyclase 2D, retinal): TTD
- GUCY1A2 (guanylate cyclase 1 soluble subunit alpha 2): positive modulator; ChEMBL, TdgClinicalTrial

Compound: RIOCIGUAT
